Organism: Xenopus tropicalis
Source: Alliance of Genome Resources disease annotations
Evidence codes: IEA electronic annotation

Associated genes (1):
- lrrc56 (leucine rich repeat containing 56): implicated via orthology, IEA based on LRRC56 (Hsa), Lrrc56 (Mmu)

Disease: primary ciliary dyskinesia 39
A primary ciliary dyskinesia characterized by ciliary kinetic defects in some patients, chronic sinopulmonary infections beginning soon after birth and laterality defects in about half of patients that has material basis in homozygous or compound heterozygous mutation in the LRRC56 gene on chromosome 11p15.5.
Identifier: DOID:0111854
Synonyms: CILD39; LRRC56-related condition; primary ciliary dyskinesia 39 with or without situs inversus
Parent terms: is a autosomal recessive disease; is a primary ciliary dyskinesia
